# NADH metabolic process (GO:0006734)

Organism: Homo sapiens
Source: miEAA, GO Annotations indirect mature

microRNAs (33):
hsa-miR-100-5p hsa-miR-3646 hsa-miR-4772-5p hsa-miR-383-5p hsa-miR-15b-5p hsa-miR-18a-5p hsa-miR-186-5p hsa-miR-196a-5p hsa-miR-1301-3p hsa-miR-4433a-3p hsa-miR-1296-5p hsa-miR-3662 hsa-miR-4735-3p hsa-miR-3125 hsa-miR-222-3p hsa-miR-4768-3p hsa-miR-34a-5p hsa-miR-361-5p hsa-miR-935 hsa-miR-33a-3p hsa-miR-26b-5p hsa-miR-125a-5p hsa-miR-6859-5p hsa-miR-181a-5p hsa-miR-4719
hsa-miR-335-5p hsa-miR-4698 hsa-miR-3916 hsa-miR-361-3p hsa-miR-3185 hsa-miR-18b-5p hsa-miR-296-3p hsa-miR-4307
